GO term: regulation of acrosome reaction
Species: Homo sapiens
Database: Gene Ontology annotations
Description: Any process that modulates the frequency, rate or extent of the acrosome reaction.
Identifier: GO:0060046
Parent terms: is a regulation of reproductive process
Regulates: regulates acrosome reaction
Child terms with annotated genes: negative regulation of acrosome reaction (1); positive regulation of acrosome reaction (10)
Aspect: biological process
Evidence codes: IDA direct assay

Genes annotated directly (1):
- HVCN1 (hydrogen voltage gated channel 1): involved in, IDA PMID:30478045

Shown not to apply (2):
- SERPINA10 (serpin family A member 10): involved in, IDA PMID:11751269
- ZP2 (zona pellucida glycoprotein 2): involved in, IDA PMID:11751269; IDA PMID:20394732

Further genes annotated to more specific terms (11):
CACNA1H, CCDC87, FAM170B, GLRA1, IQCF1, PLA2G10, PLCB1, PRSS37, SPINK13, ZP3, ZP4
